detoxification of inorganic compound
Danio rerio, Gene Ontology annotations

Any process that reduces or removes the toxicity of inorganic compounds. These include transport of such compounds away from sensitive areas and to compartments or complexes whose purpose is sequestration of inorganic compounds.

Identifier: GO:0061687
Parent terms: is a detoxification
Child terms with annotated genes: detoxification of zinc ion (4); detoxification of hydrogen peroxide (1); detoxification of cadmium ion (1); detoxification of sulfite (1)
Aspect: biological process
Evidence codes: IMP mutant phenotype

Genes annotated directly (1):
- abcc4 (ATP binding cassette subfamily C member 4 (PEL blood group)): acts upstream of or within, IMP PMID:33669601

Further genes annotated to more specific terms (7):
abcg2d, abcb7, park7, abcc1, slc30a1a, slc30a10, slc30a1b
